# Gabriele-de Vries syndrome

Organism: Xenopus laevis
Source: Alliance of Genome Resources disease annotations
Evidence codes: IEA electronic annotation

An autosomal dominant intellectual developmental disorder characterized by delayed psychomotor development, variable cognitive impairment, often with behavioral problems, feeding problems, some movement abnormalities, and dysmorphic facial features that has material basis in heterozygous mutation in the YY1 gene on chromosome 14q32.

Associated genes (2):
- yy1.L (YY1 transcription factor L homeolog): implicated via orthology, IEA based on YY1 (Hsa)
- yy1.S (YY1 transcription factor S homeolog): implicated via orthology, IEA based on YY1 (Hsa)

Identifier: DOID:0070802
Synonyms: GADEVS; YY1-RELATED CONDITION
Parent terms: is a autosomal dominant intellectual developmental disorder; is a syndrome
